Gene set: GOBP_TISSUE_REMODELING
Species: Homo sapiens
Database: MSigDB 2026.2.Hs, GO biological process
Description: tissue remodeling
Exact source: GO:0048771

Members (135):
- ACE (angiotensin I converting enzyme)
- ACP5 (acid phosphatase 5, tartrate resistant)
- ACVR2B (activin A receptor type 2B)
- ACVRL1 (activin A receptor like type 1)
- ADAM8 (ADAM metallopeptidase domain 8)
- ADCY6 (adenylate cyclase 6)
- AGT (angiotensinogen)
- AGTR2 (angiotensin II receptor type 2)
- ARAP1 (ArfGAP with RhoGAP domain, ankyrin repeat and PH domain 1)
- ATP7A (ATPase copper transporting alpha)
- BCR (BCR activator of RhoGEF and GTPase)
- BGLAP (bone gamma-carboxyglutamate protein)
- BGN (biglycan)
- BMPR2 (bone morphogenetic protein receptor type 2)
- CALCA (calcitonin related polypeptide alpha)
- CARTPT (CART prepropeptide)
- CAV1 (caveolin 1)
- CCR2 (C-C motif chemokine receptor 2)
- CD38 (CD38 molecule)
- CEACAM1 (CEA cell adhesion molecule 1)
- CSF1R (colony stimulating factor 1 receptor)
- CSK (C-terminal Src kinase)
- CST3 (cystatin C)
- CYP1A1 (cytochrome P450 family 1 subfamily A member 1)
- DCSTAMP (dendrocyte expressed seven transmembrane protein)
- DDR2 (discoidin domain receptor tyrosine kinase 2)
- DEF8 (differentially expressed in FDCP 8 homolog)
- DLK1 (delta like non-canonical Notch ligand 1)
- DLL4 (delta like canonical Notch ligand 4)
- DUSP18 (dual specificity phosphatase 18)
- EDNRA (endothelin receptor type A)
- EFNA2 (ephrin A2)
- ELF3 (E74 like ETS transcription factor 3)
- EPAS1 (endothelial PAS domain protein 1)
- EPHA2 (EPH receptor A2)
- F2R (coagulation factor II thrombin receptor)
- FLT4 (fms related receptor tyrosine kinase 4)
- GATA4 (GATA binding protein 4)
- GDF5 (growth differentiation factor 5)
- GJA1 (gap junction protein alpha 1)
- GNAQ (G protein subunit alpha q)
- GNAS (GNAS complex locus)
- GPNMB (glycoprotein nmb)
- GPR137 (G protein-coupled receptor 137)
- GPR137B (G protein-coupled receptor 137B)
- GPR55 (G protein-coupled receptor 55)
- GREM1 (gremlin 1, DAN family BMP antagonist)
- HAND2 (heart and neural crest derivatives expressed 2)
- HIF1A (hypoxia inducible factor 1 subunit alpha)
- HRG (histidine rich glycoprotein)
- HTR1B (5-hydroxytryptamine receptor 1B)
- IL12B (interleukin 12B)
- IL15 (interleukin 15)
- IL18 (interleukin 18)
- IL2 (interleukin 2)
- IL21 (interleukin 21)
- IL23A (interleukin 23 subunit alpha)
- IL6 (interleukin 6)
- IL7 (interleukin 7)
- INPP5D (inositol polyphosphate-5-phosphatase D)
- ITGB1 (integrin subunit beta 1)
- ITGB3 (integrin subunit beta 3)
- KISS1 (KiSS-1 metastasis suppressor)
- KISS1R (KISS1 receptor)
- LEP (leptin)
- LEPR (leptin receptor)
- LGR4 (leucine rich repeat containing G protein-coupled receptor 4)
- MC4R (melanocortin 4 receptor)
- MDK (midkine)
- MEF2C (myocyte enhancer factor 2C)
- MIR143 (microRNA 143)
- MIR15B (microRNA 15b)
- MIR16-1 (microRNA 16-1)
- MIR17 (microRNA 17)
- MIR195 (microRNA 195)
- MIR199A1 (microRNA 199a-1)
- MIR20A (microRNA 20a)
- MIR214 (microRNA 214)
- MIR27B (microRNA 27b)
- MIR29B1 (microRNA 29b-1)
- MIR34A (microRNA 34a)
- MIR34B (microRNA 34b)
- MIR34C (microRNA 34c)
- MMP14 (matrix metallopeptidase 14)
- MMP2 (matrix metallopeptidase 2)
- NF1 (neurofibromin 1)
- NFKB1 (nuclear factor kappa B subunit 1)
- NOL3 (nucleolar protein 3)
- NOS3 (nitric oxide synthase 3)
- NOTCH2 (notch receptor 2)
- NPPC (natriuretic peptide C)
- NPR2 (natriuretic peptide receptor 2)
- P2RX7 (purinergic receptor P2X 7)
- P3H4 (prolyl 3-hydroxylase family member 4 (inactive))
- PDK4 (pyruvate dehydrogenase kinase 4)
- PLEKHM1 (pleckstrin homology and RUN domain containing M1)
- PML (PML nuclear body scaffold)
- PPARG (peroxisome proliferator activated receptor gamma)
- PRKACA (protein kinase cAMP-activated catalytic subunit alpha)
- PRKCA (protein kinase C alpha)
- PTH (parathyroid hormone)
- PTH1R (parathyroid hormone 1 receptor)
- PTK2B (protein tyrosine kinase 2 beta)
- PTN (pleiotrophin)
- RAB3D (RAB3D, member RAS oncogene family)
- RAC2 (Rac family small GTPase 2)
- RBPJ (recombination signal binding protein for immunoglobulin kappa J region)
- ROCK1 (Rho associated coiled-coil containing protein kinase 1)
- ROCK2 (Rho associated coiled-coil containing protein kinase 2)
- RSPO3 (R-spondin 3)
- RUFY4 (RUN and FYVE domain containing 4)
- RUNX1 (RUNX family transcription factor 1)
- S1PR1 (sphingosine-1-phosphate receptor 1)
- SFRP1 (secreted frizzled related protein 1)
- SIGLEC15 (sialic acid binding Ig like lectin 15)
- SLC4A2 (solute carrier family 4 member 2)
- SPP1 (secreted phosphoprotein 1)
- SPP2 (secreted phosphoprotein 2)
- SRC (SRC proto-oncogene, non-receptor tyrosine kinase)
- SUCO (SUN domain containing ossification factor)
- SYK (spleen associated tyrosine kinase)
- SYT7 (synaptotagmin 7)
- TGFB1 (transforming growth factor beta 1)
- THBS4 (thrombospondin 4)
- TIE1 (tyrosine kinase with immunoglobulin like and EGF like domains 1)
- TMBIM1 (transmembrane BAX inhibitor motif containing 1)
- TMEM119 (transmembrane protein 119)
- TMEM64 (transmembrane protein 64)
- TNFAIP3 (TNF alpha induced protein 3)
- TNFRSF11A (TNF receptor superfamily member 11a)
- TNFSF11 (TNF superfamily member 11)
- TPP1 (tripeptidyl peptidase 1)
- TRAF6 (TNF receptor associated factor 6)
- UBASH3B (ubiquitin associated and SH3 domain containing B)
- ZNF675 (zinc finger protein 675)
